Organism: Homo sapiens
Source: ChEA3 tissue library, lymphatic
Content: genes co-expressed with the factor in samples of this tissue

Co-expressed genes (299):
VGLL1, UPK1B, NEBL, TOX3, SPINT1, PSCA, FERMT1, IGFBP3, ELF5, HOXA13, NECTIN4, SACK1B, ELF3, ADGRF4, PLS1, PLA2G2F, PRLR, MAGEA5P, GPR15LG, ACE2, GRHL1, SLC52A3, FAM3B, SLC39A2, FREM2,
VSIG2, FZD5, RP11-56H7.2, CYP4Z2P, ATP7B, AMOT, CST6, RP11-601H16.1, FAHD2P1, PRSS22, DHRS2, S100G, CTC-339O9.2, KRT20, GUCA2A, SCNN1G, HAVCR1, PTPRR, CTD-2269E23.3, AL022344.2, CRH, RP11-138C24.2, CYCSP6, RP11-84C10.1, RP11-184J23.2,
TRIM33, BMP3, TDRD1, CD24, NIPAL1, SOX14, AP000705.6, AC091492.2, ASIC5, PSORS1C2, AC008132.14, ZNF486, ATG3P1, MBNL3, PCDH10, PADI3, RP11-42L13.3, CYP2J2, UPK2, EVPL, SP6, CHIAP3, ACOX1, ACKR2, RP11-30B1.1,
SLC11A2, RP11-536C10.26, FXYD3, MYCL, HYAL6P, RP3-377O6.2, RP11-959I15.1, PKHD1, ZNF619P1, NET1, RP11-643A5.1, RP11-100E13.3, NIPA2P2, GFPT1, PGCKA1, DLGAP1, NBPF22P, MTND1P21, ACER2, FAT1, RP11-557C9.1, HMGCS2, ANGPT4, CHCHD3P2, RP5-862P8.2,
RP11-143H17.1, RPL31P20, CFAP47, DENND4C, ITGB6, RPL7L1P2, CEACAMP5, HDAC1P1, ADAM10, AMMECR1LP1, CTC-559E9.13, HSD3B1, RP11-42L13.2, SKP2, EPCAM, CTD-2299E8.1, NF1P11, KRT80, SEPTIN8, OLR1, C7orf33, PLEKHG6, ABCA12, CTD-2542C24.14, NFYAP1,
RP4-591B8.3, UPK3A, PTPRM, FAM8A4P, PPARG, AC024067.1, HS6ST3, ERBB3, NOP56P2, CTD-2138O14.1, TMEM45B, MAN1A2, TFRC, SOWAHB, CTAGE3P, RP11-384L8.2, GAREM1, CDH1, BNIP3P24, SH2D4A, MYO5B, NPPB, NPY4R2, PPM1H, TMEM229A,
ISM2, RP11-472F14.4, MAGEA8, ATP12A, FSCB, KCNK5, CIMAP3, FLRT3, RP5-1173P7.1, UPK3B, CTB-167G5.6, SLC30A2, TMEM97, NF1P4, VGLL3, PRR15, QSER1, BICDL2, TRHDE, SMIM22, RP11-288C17.3, CERS3, SLC38A4, NF1, LRATD1,
OR7E4P, PKD1L1, RP11-98E6.1, RP13-157F18.2, FMO9P, PROM1, RP11-288C17.1, SPAM1, HCAR1, TOMM34, SYT16, KRT19, DUOXA1, CDCA4P4, SLC7A15P, FNDC3B, B3GNT3, DNAJC3, LRRC19, OR7E62P, DPRX, IGSF3, RP11-1217F2.22, RP11-108N13.1, UGGT2,
INAVA, RP11-777B9.5, PTPRU, CGN, CBLC, THBS2, TFAP2C, ZNF91, GPR78, MKRN5P, KLF5, NHS, GABRE, HAPLN1, RP11-611O2.6, CCNYL2, AC000041.8, CLDN4, NECTIN1, TNNC1, POF1B, ERMP1, SLC44A4, RP11-424M22.1, DNMT3B,
CPAMD8, R3HDM2P1, PROM2, DTX4, ADGRF1, TASOR2, AXDND1, BNIP3P16, HSPD1P6, RPL5P16, FUT3, SYTL5, PITX2, NHLH2, DMKN, GRB7, ARHGAP32, PLEKHA5, EPHB3, CD46, VTCN1, CTD-2046J7.1, ZNF750, CD2AP, RPS20P23,
CDS1, A2ML1, RP11-614F17.1, KRT12, CMYA5, LIPG, PCDHB8, SKIL, MORF4L1P7, RP11-407N17.3, HMGB1P16, MRPL57P1, MIA2, GPLD1, SOWAHC, RP3-389A20.5, FREM1, GLDC, NDUFS5P1, RPL7P29, AC104451.2, GATM, PPP6R3, CTD-2533G20.1, MUC20,
MSX2, PPP1R3C, SLC23A2, ZNF732, LSP1P3, MTCO3P35, REN, PEX13, STS, EDA2R, C1QTNF3, KCNK1, IL20RA, CHIA, RP11-174N3.4, YBX1P7, HSPE1P11, STAU1, NHERF4, MAP7, RP5-1100H13.3, HIC2, MDM2, F11R

Transcription factor: GRHL3 (grainyhead like transcription factor 3)
